microRNA set: AADN04001314.1
Species: Gallus gallus
Database: miEAA, miRBase Chromosomes precursor

microRNAs (1):
- gga-mir-6562
